Set: MP_ABNORMAL_PANCREATIC_ALPHA_CELL_MASS
Species: Mus musculus
Database: MSigDB 2026.2.Mm, Mammalian Phenotype Ontology
Description: anomaly in the total physical bulk or volume of a pancreatic alpha cell compared to the normal state
Exact source: MP:0030587

Members (10):
Cacna1c, Gcgr, Gdf11, Il6, Paupar, Pcsk2, Pdx1, Ripply3, Slc2a2, Sox9
